# sulfurtransferase complex

Organism: Arabidopsis thaliana
Source: Gene Ontology annotations
Aspect: cellular component
Evidence codes: IBA biological aspect of ancestor

A protein complex capable of catalyzing the transfer of sulfur atoms from one compound (donor) to another (acceptor).

Genes annotated directly (1):
- SUFE2 (sulfur E2): part of, IBA

Further genes annotated to more specific terms (4):
- AT1G76170 (2-thiocytidine tRNA biosynthesis protein, TtcA)
- AT2G43760 (molybdopterin biosynthesis MoaE family protein)
- CNX7 (co-factor for nitrate, reductase and xanthine dehydrogenase 7)
- ROL5 (repressor of lrx1)

Identifier: GO:1990228
Synonyms: sulfur transfer complex
Parent terms: is a transferase complex; part of cytosol
Child terms with annotated genes: cytosolic tRNA wobble base thiouridylase complex (2); molybdopterin synthase complex (2)
